# Methadone

Organism: Homo sapiens
Source: miEAA, SM2miR mature

microRNAs (2):
hsa-miR-124-3p, hsa-miR-18a-5p
